Organism: Homo sapiens
Source: TransmiR v3, ChIP-seq

Level 1: binding at a predicted promoter (59):
- hsa-mir-10394
- hsa-mir-1183
- hsa-mir-12119
- hsa-mir-12136
- hsa-mir-129-2
- hsa-mir-15a
- hsa-mir-16-1
- hsa-mir-219a-1
- hsa-mir-23b
- hsa-mir-24-1
- hsa-mir-2467
- hsa-mir-27b
- hsa-mir-29b-2
- hsa-mir-29c
- hsa-mir-3117
- hsa-mir-3143
- hsa-mir-3155a
- hsa-mir-3184
- hsa-mir-3188
- hsa-mir-3193
- hsa-mir-3202-1
- hsa-mir-33b
- hsa-mir-3613
- hsa-mir-3661
- hsa-mir-4263
- hsa-mir-4440
- hsa-mir-4441
- hsa-mir-4452
- hsa-mir-4522
- hsa-mir-4665
- hsa-mir-4746
- hsa-mir-4749
- hsa-mir-4754
- hsa-mir-4784
- hsa-mir-4793
- hsa-mir-4999
- hsa-mir-5004
- hsa-mir-5188
- hsa-mir-564
- hsa-mir-5684
- hsa-mir-582
- hsa-mir-598
- hsa-mir-6073
- hsa-mir-6077
- hsa-mir-6081
- hsa-mir-612
- hsa-mir-6132
- hsa-mir-629
- hsa-mir-670
- hsa-mir-6754
- hsa-mir-6764
- hsa-mir-6777
- hsa-mir-6810
- hsa-mir-6825
- hsa-mir-6883
- hsa-mir-7976
- hsa-mir-8075
- hsa-mir-8076
- hsa-mir-9-2

Level 2: binding at a promoter supported by high-throughput data (116):
hsa-let-7g hsa-mir-1179 hsa-mir-1180 hsa-mir-1181 hsa-mir-1236 hsa-mir-124-3 hsa-mir-1244-1 hsa-mir-1273d hsa-mir-129-1 hsa-mir-1322 hsa-mir-153-1 hsa-mir-1537 hsa-mir-1539 hsa-mir-15b hsa-mir-16-2 hsa-mir-1908 hsa-mir-1914 hsa-mir-22 hsa-mir-2278 hsa-mir-2909 hsa-mir-3064 hsa-mir-30b hsa-mir-30c-1 hsa-mir-30d hsa-mir-30e
hsa-mir-3136 hsa-mir-3140 hsa-mir-3146 hsa-mir-3153 hsa-mir-3162 hsa-mir-3165 hsa-mir-3176 hsa-mir-3177 hsa-mir-3198-2 hsa-mir-3199-2 hsa-mir-320a hsa-mir-3620 hsa-mir-3652 hsa-mir-3677 hsa-mir-3942 hsa-mir-423 hsa-mir-4434 hsa-mir-4444-1 hsa-mir-4453 hsa-mir-4511 hsa-mir-4512 hsa-mir-4517 hsa-mir-4642 hsa-mir-4646 hsa-mir-4657
hsa-mir-4666a hsa-mir-4690 hsa-mir-4720 hsa-mir-4721 hsa-mir-4727 hsa-mir-4730 hsa-mir-4738 hsa-mir-4741 hsa-mir-4750 hsa-mir-4786 hsa-mir-5047 hsa-mir-5091 hsa-mir-544b hsa-mir-548e hsa-mir-5587 hsa-mir-5697 hsa-mir-571 hsa-mir-578 hsa-mir-588 hsa-mir-589 hsa-mir-593 hsa-mir-6125 hsa-mir-6133 hsa-mir-623 hsa-mir-628
hsa-mir-630 hsa-mir-641 hsa-mir-647 hsa-mir-6501 hsa-mir-6514 hsa-mir-6743 hsa-mir-6748 hsa-mir-6759 hsa-mir-6769a hsa-mir-6790 hsa-mir-6791 hsa-mir-6802 hsa-mir-6803 hsa-mir-6804 hsa-mir-6806 hsa-mir-6807 hsa-mir-6816 hsa-mir-6822 hsa-mir-6831 hsa-mir-6832 hsa-mir-6840 hsa-mir-6841 hsa-mir-6850 hsa-mir-6852 hsa-mir-6853
hsa-mir-6855 hsa-mir-6862-1 hsa-mir-6862-2 hsa-mir-6866 hsa-mir-6885 hsa-mir-6886 hsa-mir-7-2 hsa-mir-7114 hsa-mir-761 hsa-mir-7705 hsa-mir-7856 hsa-mir-877 hsa-mir-9-3 hsa-mir-92b hsa-mir-940 hsa-mir-943

Transcription factor: CRTC1 (CREB regulated transcription coactivator 1)
